Transcription factor: RAG1 (recombination activating 1)
Species: Homo sapiens
Database: ChEA3 tissue library, heart
Content: genes co-expressed with the factor in samples of this tissue

Co-expressed genes (300):
CCL25, TBATA, CD1E, PSMB11, ELN, CD1B, FOXN1, HBE1, CXCL13, GRIA2, GRM7, EPYC, NRK, ASCL1, OGN, FAT4, NBPF19, SLC30A10, LY75, COL17A1, NBPF14, CA10, DCHS1, PTCRA, H2BC14,
MMP16, COL6A6, FLRT2, CCDC88A, TRPM3, PRSS16, SH2D1A, HBZ, MXRA5, PEG3, COL14A1, ANKRD50, SEMA3D, FRAS1, THEMIS, GDF10, PRSS35, ABCA12, H3C3, NFIB, ANKRD36C, GABRB2, H3C4, BOC, PRDM6,
SPTAN1, SEMA5B, MAP1B, SULT1E1, NBPF10, PIEZO2, CNTNAP5, ANKRD36, GTF2F2P1, PAX1, HECTD2, ASPM, SEMA5A, KCNB2, PI15, APC, HLA-V, SCAF11, DZIP1L, DUOX2, C3orf70, COL27A1, CNTRL, MACF1, TLL1,
ADGRL3, FIGNL1, VPS54, CNOT6, LRRC37A4P, USP17L11, CBLN4, SEPTIN10, RPL17P19, LRP6, TRBC1, GEN1, MATN4, EDNRA, PRLR, ZNF594, ANLN, STAG1, CENPE, ATF7IP, NOTCH2NLA, ZFYVE16, DNAJC13, POGLUT3, RCBTB2,
ZNF84, H3C7, CD8B, SPTBN1, ZC3HAV1L, BMPR2, ZNF521, CEP290, KCNQ3, KLF12, RP11-98J23.1, SMC4, GPC6, MTRNR2L12, PDS5B, H2BC3, RP11-1212A22.1, JMJD1C, CNTLN, TOP2B, SHISA9, PURB, PKN2, SAMD5, CCN4,
NPHP3, ZFHX4, KMT5B, DLC1, PRDM11, NEK1, CEP170, GPRASP2, DIPK2A, ARFGEF1, CMTR2, MYH10, YTHDC2, FBLN5, CALCRL, SLC38A9, MARCKS, ZNF559, MAML2, HNRNPA1P29, ERBB4, SON, FOLH1, ZNF704, TRIO,
TCF12, ATRX, BLTP1, BMP10, ESCO2, H4C13, PHF19, PTPRD, BMP3, MED23, DNM1P47, BDP1, DSEL, RBAK, USP1, MTCO1P46, TCF19, ZNF697, FAM111B, ZFX, H2AC7, PKD1P1, KCTD12, DOP1A, ATXN1,
QRICH2, FRMD4B, RP11-49K24.9, SIKE1, PIBF1, MTRNR2L11, H2BC17, AGPS, GPSM2, ZNF12, TBC1D9, SPIN1, RASSF2, RP11-365D23.2, SMC6, KLHL9, PKD1P5, PLXNA4, PJA2, SETX, ANOS1, SLFN13, IFT88, KLHL13, TPR,
ZNF367, ZNF354C, ABHD17AP3, TMEM131L, XPO1, TASOR, QSER1, IQGAP3, SPTLC2, SLC26A7, RDX, H4C6, PALM2AKAP2, ELK4, UBA6, MPHOSPH9, THAP12, AC064850.4, COL21A1, CCDC50, ICE1, ATF2, NAB1, HYDIN2, PIK3CA,
AC159540.14, APAF1, SFRP1, MLH3, RIMKLB, ARHGAP20, SMIM13, SENP7, VPS13B, CRYBG3, CAPN7, NR2C2, TUT4, PCM1, HSPG2, CHD9, ZNF449, ZNF518B, L3MBTL4, UNC5C, CD3D, CLTC, ZNF850, ERMP1, AHNAK,
NHLRC3, RP11-313J2.1, ARL10, SH3YL1, MPDZ, TPP2, MIS18BP1, IBTK, KIF14, LTN1, PDIK1L, NSD3, MARCHF6, CSRNP3, HLTF, SKIC3, APPBP2, TTC3, CGGBP1, RP11-575G13.2, ZNF501, DGKH, GFRA1, DESI2, EXOC1,
ERCC6L2, VPS35, DCK, MKI67, ZNF736, ZNF624, TTC28, PPP4R1, H2BC9, ZNF644, SF3B1, SPAG9, IPO8, ZNF432, ZNF300, THUMPD1, PLXNC1, RNF19A, SRBD1, COG3, CENPK, WNT2B, TMOD2, GAS2L3, GUCY1A2
